# L-serine biosynthetic process (GO:0006564)

Organism: Drosophila melanogaster
Source: FlyEnrichr library GO Biological Process GeneRIF
Set type: genes linked to the term through PubMed papers that mention both

Genes (14):
Abl, ana2, Bub1, dpp, Gfrl, hpo, mav, N, POSH, PPO1, Ret, SAK, wg, yki
